microRNA set: chromosome segregation (GO:0007059)
Species: Homo sapiens
Database: miEAA, GO Annotations indirect mature

microRNAs (871):
hsa-miR-340-3p, hsa-miR-4747-3p, hsa-miR-4467, hsa-miR-150-5p, hsa-miR-6742-3p, hsa-miR-4638-5p, hsa-miR-222-3p, hsa-miR-4478, hsa-miR-6075, hsa-miR-4499, hsa-miR-484, hsa-miR-1257, hsa-miR-7156-3p, hsa-miR-185-5p, hsa-miR-4648, hsa-miR-324-3p, hsa-miR-6770-5p, hsa-miR-6741-3p, hsa-miR-4691-3p, hsa-miR-7153-5p, hsa-miR-17-5p, hsa-miR-5006-3p, hsa-miR-21-5p, hsa-miR-6803-5p, hsa-miR-4652-3p,
hsa-miR-26a-1-3p, hsa-miR-148b-5p, hsa-miR-4519, hsa-miR-32-5p, hsa-miR-6758-5p, hsa-miR-330-3p, hsa-miR-5011-5p, hsa-miR-541-3p, hsa-miR-7160-5p, hsa-miR-6844, hsa-miR-1260a, hsa-miR-3199, hsa-miR-1304-5p, hsa-miR-592, hsa-miR-4784, hsa-miR-4430, hsa-miR-7973, hsa-miR-424-5p, hsa-miR-216a-5p, hsa-miR-3941, hsa-miR-19a-3p, hsa-miR-6750-5p, hsa-miR-629-3p, hsa-miR-4486, hsa-miR-3150b-3p,
hsa-miR-7845-5p, hsa-miR-5088-5p, hsa-miR-4440, hsa-miR-4520-3p, hsa-miR-7161-5p, hsa-miR-548u, hsa-miR-4753-5p, hsa-miR-548ah-3p, hsa-miR-365a-5p, hsa-miR-3605-5p, hsa-miR-4799-5p, hsa-miR-6134, hsa-miR-627-3p, hsa-miR-4775, hsa-miR-378d, hsa-miR-548ac, hsa-miR-30e-5p, hsa-miR-6838-5p, hsa-miR-6788-5p, hsa-miR-7976, hsa-miR-4300, hsa-miR-4714-3p, hsa-miR-519b-3p, hsa-miR-106b-3p, hsa-miR-1226-3p,
hsa-miR-93-5p, hsa-miR-6770-3p, hsa-miR-183-5p, hsa-miR-4445-5p, hsa-miR-6780b-5p, hsa-miR-151a-3p, hsa-miR-4684-5p, hsa-miR-548g-3p, hsa-let-7a-2-3p, hsa-miR-8084, hsa-miR-3148, hsa-miR-202-3p, hsa-miR-532-3p, hsa-miR-655-3p, hsa-miR-5685, hsa-miR-4649-3p, hsa-miR-16-5p, hsa-miR-376a-2-5p, hsa-miR-7106-3p, hsa-miR-4536-5p, hsa-miR-4698, hsa-miR-4724-5p, hsa-miR-3679-5p, hsa-miR-3133, hsa-miR-6825-5p,
hsa-miR-4657, hsa-miR-103a-3p, hsa-miR-6829-3p, hsa-miR-6852-5p, hsa-miR-8054, hsa-miR-10a-5p, hsa-miR-1247-3p, hsa-miR-548s, hsa-miR-153-3p, hsa-miR-4433b-5p, hsa-miR-190a-3p, hsa-miR-548ao-5p, hsa-miR-7703, hsa-miR-339-5p, hsa-miR-4772-3p, hsa-miR-501-3p, hsa-miR-6504-5p, hsa-miR-302c-5p, hsa-miR-3617-5p, hsa-miR-19b-3p, hsa-miR-330-5p, hsa-miR-7151-3p, hsa-miR-3190-5p, hsa-miR-6739-5p, hsa-miR-4706,
hsa-miR-331-3p, hsa-miR-6872-3p, hsa-miR-6504-3p, hsa-miR-5584-3p, hsa-miR-1912-3p, hsa-miR-369-3p, hsa-miR-8066, hsa-miR-24-1-5p, hsa-miR-23a-3p, hsa-miR-92b-5p, hsa-miR-561-3p, hsa-miR-4252, hsa-miR-5583-5p, hsa-miR-5695, hsa-miR-30e-3p, hsa-miR-92a-3p, hsa-miR-6874-3p, hsa-miR-4674, hsa-miR-20b-5p, hsa-miR-372-5p, hsa-miR-8067, hsa-miR-6787-3p, hsa-miR-3115, hsa-miR-361-3p, hsa-miR-328-3p,
hsa-miR-616-5p, hsa-miR-371b-5p, hsa-miR-500b-3p, hsa-miR-548ap-5p, hsa-miR-6883-5p, hsa-miR-4302, hsa-miR-455-3p, hsa-miR-96-3p, hsa-miR-6832-5p, hsa-miR-498-5p, hsa-miR-4443, hsa-miR-122-5p, hsa-miR-3619-5p, hsa-miR-199b-5p, hsa-miR-4263, hsa-miR-148b-3p, hsa-miR-493-5p, hsa-miR-761, hsa-miR-211-5p, hsa-miR-199a-5p, hsa-miR-6787-5p, hsa-miR-4795-5p, hsa-miR-204-5p, hsa-miR-6845-3p, hsa-miR-30d-5p,
hsa-miR-378a-3p, hsa-miR-4438, hsa-miR-4729, hsa-miR-183-3p, hsa-miR-3922-3p, hsa-miR-3129-3p, hsa-miR-4487, hsa-miR-410-3p, hsa-miR-5580-3p, hsa-miR-548az-3p, hsa-miR-34a-5p, hsa-miR-4524b-3p, hsa-miR-548g-5p, hsa-miR-24-3p, hsa-miR-6851-5p, hsa-miR-4418, hsa-miR-1272, hsa-miR-3652, hsa-miR-4700-5p, hsa-miR-7844-5p, hsa-miR-99a-5p, hsa-miR-942-3p, hsa-miR-3151-3p, hsa-miR-548aj-3p, hsa-miR-9500,
hsa-miR-301a-5p, hsa-miR-1231, hsa-miR-3689b-3p, hsa-miR-621, hsa-miR-4271, hsa-miR-15a-5p, hsa-miR-16-1-3p, hsa-miR-3121-5p, hsa-miR-6796-3p, hsa-miR-4634, hsa-miR-3622b-3p, hsa-miR-6790-3p, hsa-miR-1184, hsa-miR-98-5p, hsa-miR-548aq-3p, hsa-miR-873-3p, hsa-miR-622, hsa-miR-7162-3p, hsa-miR-539-5p, hsa-miR-548x-5p, hsa-miR-6077, hsa-miR-4480, hsa-miR-25-3p, hsa-miR-890, hsa-miR-181c-5p,
hsa-miR-3157-5p, hsa-miR-4428, hsa-miR-1825, hsa-miR-5187-3p, hsa-miR-3929, hsa-miR-196a-3p, hsa-miR-548bb-5p, hsa-miR-4731-5p, hsa-miR-125a-5p, hsa-miR-221-3p, hsa-miR-4738-3p, hsa-miR-302c-3p, hsa-miR-3688-5p, hsa-miR-1343-5p, hsa-miR-770-5p, hsa-miR-4507, hsa-miR-4768-3p, hsa-miR-218-5p, hsa-miR-5582-3p, hsa-miR-877-3p, hsa-miR-3662, hsa-miR-6514-3p, hsa-miR-210-5p, hsa-miR-18a-3p, hsa-miR-4672,
hsa-miR-1252-3p, hsa-miR-6722-5p, hsa-miR-30a-5p, hsa-miR-4446-5p, hsa-miR-1911-3p, hsa-miR-6839-3p, hsa-miR-6881-5p, hsa-miR-4690-3p, hsa-miR-5589-3p, hsa-miR-6729-5p, hsa-miR-1910-3p, hsa-miR-6807-5p, hsa-miR-519d-5p, hsa-miR-4653-5p, hsa-miR-1304-3p, hsa-miR-7-2-3p, hsa-miR-449c-3p, hsa-miR-4804-3p, hsa-miR-589-5p, hsa-miR-1255b-5p, hsa-let-7e-5p, hsa-miR-519e-3p, hsa-miR-6752-5p, hsa-miR-520c-3p, hsa-miR-744-5p,
hsa-miR-7110-5p, hsa-miR-1250-3p, hsa-miR-2110, hsa-miR-7157-5p, hsa-miR-4725-3p, hsa-miR-937-5p, hsa-miR-3922-5p, hsa-miR-6746-5p, hsa-miR-425-5p, hsa-miR-4745-3p, hsa-miR-10b-5p, hsa-miR-193b-5p, hsa-miR-219a-2-3p, hsa-miR-5692b, hsa-miR-548ay-5p, hsa-miR-1827, hsa-miR-4452, hsa-miR-4667-5p, hsa-miR-378f, hsa-miR-4279, hsa-miR-124-3p, hsa-miR-6720-3p, hsa-miR-6835-5p, hsa-miR-3168, hsa-miR-2861,
hsa-miR-767-5p, hsa-miR-483-3p, hsa-miR-4485-5p, hsa-miR-202-5p, hsa-miR-6888-3p, hsa-miR-1228-3p, hsa-miR-6833-5p, hsa-miR-1227-3p, hsa-miR-214-5p, hsa-miR-371a-3p, hsa-miR-8089, hsa-miR-6727-3p, hsa-miR-552-5p, hsa-miR-548aq-5p, hsa-miR-548o-3p, hsa-miR-3135b, hsa-miR-6078, hsa-miR-4797-5p, hsa-miR-324-5p, hsa-miR-6771-5p, hsa-miR-934, hsa-miR-6849-3p, hsa-miR-4778-5p, hsa-miR-143-5p, hsa-miR-6733-5p,
hsa-miR-4689, hsa-miR-6735-3p, hsa-miR-6777-5p, hsa-miR-181a-5p, hsa-miR-4524a-3p, hsa-miR-3646, hsa-miR-4680-3p, hsa-miR-4749-5p, hsa-miR-7152-5p, hsa-miR-4701-5p, hsa-miR-6785-5p, hsa-miR-4722-3p, hsa-miR-548ab, hsa-miR-5591-5p, hsa-miR-6811-3p, hsa-miR-302d-3p, hsa-miR-663a, hsa-miR-892a, hsa-miR-6884-5p, hsa-miR-6771-3p, hsa-miR-548c-3p, hsa-miR-4310, hsa-miR-548k, hsa-miR-3156-5p, hsa-miR-548j-5p,
hsa-miR-495-3p, hsa-miR-4711-3p, hsa-let-7f-5p, hsa-miR-6879-3p, hsa-miR-562, hsa-miR-15b-5p, hsa-miR-580-3p, hsa-miR-5692c, hsa-miR-6890-5p, hsa-miR-4494, hsa-miR-631, hsa-miR-6080, hsa-miR-99a-3p, hsa-miR-3976, hsa-miR-4470, hsa-miR-6766-3p, hsa-miR-298, hsa-miR-4999-3p, hsa-miR-6513-3p, hsa-miR-1295b-5p, hsa-miR-6783-3p, hsa-miR-3667-5p, hsa-miR-1253, hsa-miR-371a-5p, hsa-miR-515-3p,
hsa-miR-4254, hsa-miR-3187-3p, hsa-miR-33a-3p, hsa-miR-9-5p, hsa-miR-6814-5p, hsa-miR-29c-3p, hsa-miR-548as-5p, hsa-miR-1976, hsa-miR-3130-5p, hsa-miR-329-3p, hsa-miR-155-5p, hsa-miR-1468-3p, hsa-miR-654-5p, hsa-miR-6749-3p, hsa-miR-520d-3p, hsa-miR-661, hsa-miR-627-5p, hsa-miR-4539, hsa-miR-215-5p, hsa-miR-504-3p, hsa-miR-548w, hsa-miR-6776-3p, hsa-miR-548j-3p, hsa-miR-1203, hsa-miR-4262,
hsa-let-7d-5p, hsa-miR-3160-3p, hsa-miR-130b-5p, hsa-miR-3135a, hsa-miR-548am-5p, hsa-miR-520g-3p, hsa-miR-6889-5p, hsa-miR-508-3p, hsa-miR-4752, hsa-miR-3654, hsa-miR-920, hsa-miR-195-5p, hsa-miR-363-3p, hsa-miR-4496, hsa-miR-5690, hsa-miR-646, hsa-miR-26a-5p, hsa-miR-192-5p, hsa-miR-3064-5p, hsa-miR-1307-3p, hsa-miR-548l, hsa-miR-130b-3p, hsa-miR-615-3p, hsa-miR-2276-5p, hsa-miR-3690,
hsa-miR-374a-5p, hsa-miR-30b-5p, hsa-miR-4272, hsa-miR-186-5p, hsa-miR-4783-5p, hsa-miR-548p, hsa-miR-3926, hsa-miR-6856-5p, hsa-miR-6882-3p, hsa-miR-455-5p, hsa-miR-3200-3p, hsa-miR-548f-5p, hsa-miR-4644, hsa-miR-4282, hsa-miR-519c-3p, hsa-miR-548am-3p, hsa-miR-7977, hsa-miR-4683, hsa-miR-502-3p, hsa-miR-3924, hsa-miR-182-5p, hsa-miR-6799-3p, hsa-miR-153-5p, hsa-miR-1-3p, hsa-miR-576-5p,
hsa-miR-3921, hsa-miR-559, hsa-miR-4433a-3p, hsa-miR-4731-3p, hsa-miR-376a-3p, hsa-miR-30c-5p, hsa-miR-2276-3p, hsa-miR-548at-5p, hsa-miR-4304, hsa-miR-5702, hsa-miR-4505, hsa-miR-181b-5p, hsa-miR-3689a-3p, hsa-miR-3184-5p, hsa-miR-99b-3p, hsa-miR-140-5p, hsa-miR-3190-3p, hsa-miR-4695-3p, hsa-miR-6799-5p, hsa-miR-6890-3p, hsa-miR-3176, hsa-miR-5581-5p, hsa-miR-378b, hsa-miR-3672, hsa-miR-4697-3p,
hsa-miR-6875-3p, hsa-miR-6508-5p, hsa-miR-3613-3p, hsa-miR-4660, hsa-miR-1915-5p, hsa-miR-152-3p, hsa-miR-4646-3p, hsa-miR-139-5p, hsa-miR-7704, hsa-miR-769-5p, hsa-miR-545-3p, hsa-miR-4493, hsa-miR-7848-3p, hsa-miR-93-3p, hsa-let-7g-3p, hsa-miR-607, hsa-miR-5681b, hsa-miR-548aw, hsa-miR-3689c, hsa-miR-519a-3p, hsa-let-7c-3p, hsa-miR-5190, hsa-miR-422a, hsa-miR-5680, hsa-miR-877-5p,
hsa-miR-148a-5p, hsa-miR-6888-5p, hsa-miR-4735-5p, hsa-miR-6779-5p, hsa-miR-503-5p, hsa-miR-653-3p, hsa-miR-6751-5p, hsa-miR-212-3p, hsa-miR-1277-5p, hsa-miR-4659b-3p, hsa-miR-211-3p, hsa-miR-3197, hsa-miR-6720-5p, hsa-miR-302f, hsa-miR-4291, hsa-miR-7158-5p, hsa-miR-299-3p, hsa-miR-149-3p, hsa-miR-548ae-3p, hsa-miR-1273h-5p, hsa-miR-1296-3p, hsa-miR-3915, hsa-miR-378e, hsa-miR-766-3p, hsa-miR-6791-3p,
hsa-miR-374c-3p, hsa-miR-335-5p, hsa-miR-423-5p, hsa-miR-146a-3p, hsa-miR-483-5p, hsa-miR-373-3p, hsa-miR-149-5p, hsa-miR-524-5p, hsa-miR-550a-3-5p, hsa-miR-4482-5p, hsa-miR-874-3p, hsa-miR-3675-3p, hsa-miR-216b-3p, hsa-miR-650, hsa-miR-6865-3p, hsa-miR-5688, hsa-miR-4668-3p, hsa-miR-7-5p, hsa-miR-4714-5p, hsa-miR-4760-5p, hsa-miR-3612, hsa-miR-22-3p, hsa-miR-1281, hsa-miR-3163, hsa-miR-1913,
hsa-miR-1185-5p, hsa-miR-411-5p, hsa-miR-578, hsa-miR-939-5p, hsa-miR-6842-5p, hsa-miR-367-3p, hsa-miR-3661, hsa-miR-1303, hsa-miR-23a-5p, hsa-miR-548y, hsa-miR-887-5p, hsa-let-7b-5p, hsa-miR-665, hsa-miR-6747-3p, hsa-let-7g-5p, hsa-miR-4789-5p, hsa-miR-302a-3p, hsa-miR-6847-3p, hsa-miR-4458, hsa-miR-371b-3p, hsa-miR-3622b-5p, hsa-miR-6719-3p, hsa-miR-1228-5p, hsa-miR-1276, hsa-miR-6781-5p,
hsa-miR-146b-3p, hsa-miR-296-3p, hsa-miR-623, hsa-miR-142-3p, hsa-miR-28-5p, hsa-miR-4789-3p, hsa-miR-378h, hsa-miR-106a-3p, hsa-miR-708-5p, hsa-miR-128-3p, hsa-miR-29a-5p, hsa-miR-4782-3p, hsa-miR-377-3p, hsa-miR-8086, hsa-miR-4500, hsa-miR-6780a-5p, hsa-miR-3622a-3p, hsa-let-7a-5p, hsa-miR-4659a-3p, hsa-miR-374b-3p, hsa-miR-452-3p, hsa-miR-642a-5p, hsa-miR-5007-3p, hsa-miR-548x-3p, hsa-miR-6499-3p,
hsa-miR-1283, hsa-miR-7159-5p, hsa-miR-4728-5p, hsa-miR-548ar-5p, hsa-miR-505-5p, hsa-miR-6832-3p, hsa-miR-135b-3p, hsa-miR-8055, hsa-miR-548m, hsa-miR-548i, hsa-miR-6877-5p, hsa-miR-1301-3p, hsa-miR-497-3p, hsa-miR-7856-5p, hsa-miR-26a-2-3p, hsa-miR-4437, hsa-miR-6516-3p, hsa-miR-5571-5p, hsa-miR-941, hsa-miR-8052, hsa-miR-6885-3p, hsa-miR-550a-5p, hsa-miR-659-3p, hsa-miR-378i, hsa-miR-1305,
hsa-miR-378c, hsa-let-7i-5p, hsa-miR-135a-3p, hsa-miR-548ae-5p, hsa-miR-605-5p, hsa-miR-1251-3p, hsa-miR-4512, hsa-miR-205-5p, hsa-miR-7851-3p, hsa-miR-4465, hsa-miR-4433a-5p, hsa-miR-548d-3p, hsa-miR-5003-5p, hsa-miR-3925-5p, hsa-miR-548h-3p, hsa-miR-593-5p, hsa-miR-302e, hsa-miR-3616-5p, hsa-miR-219a-5p, hsa-miR-520h, hsa-miR-8065, hsa-miR-4534, hsa-miR-4802-3p, hsa-miR-6827-3p, hsa-miR-1271-3p,
hsa-miR-548e-3p, hsa-miR-1243, hsa-miR-1270, hsa-miR-548ar-3p, hsa-miR-765, hsa-miR-1910-5p, hsa-miR-3192-3p, hsa-miR-629-5p, hsa-miR-20a-5p, hsa-miR-146b-5p, hsa-miR-550b-2-5p, hsa-miR-6836-3p, hsa-miR-548au-5p, hsa-miR-5584-5p, hsa-miR-548a-3p, hsa-miR-4755-5p, hsa-miR-548ax, hsa-miR-3149, hsa-miR-509-5p, hsa-miR-5587-5p, hsa-miR-106a-5p, hsa-miR-4315, hsa-miR-637, hsa-miR-8485, hsa-miR-296-5p,
hsa-miR-4325, hsa-miR-107, hsa-miR-1260b, hsa-miR-1538, hsa-miR-543, hsa-miR-509-3-5p, hsa-miR-511-5p, hsa-miR-6801-5p, hsa-miR-548o-5p, hsa-miR-619-3p, hsa-miR-624-3p, hsa-miR-4744, hsa-miR-6830-3p, hsa-miR-4721, hsa-miR-376a-5p, hsa-miR-3664-5p, hsa-miR-4477a, hsa-miR-660-3p, hsa-miR-362-3p, hsa-miR-4790-5p, hsa-miR-4720-3p, hsa-miR-26b-5p, hsa-miR-554, hsa-miR-548a-5p, hsa-miR-342-3p,
hsa-miR-1224-5p, hsa-miR-421, hsa-miR-4495, hsa-miR-325, hsa-miR-6892-3p, hsa-miR-3161, hsa-miR-5696, hsa-miR-671-5p, hsa-miR-8061, hsa-miR-497-5p, hsa-miR-4476, hsa-miR-520e-3p, hsa-miR-520b-3p, hsa-miR-3173-5p, hsa-miR-6515-5p, hsa-miR-603, hsa-miR-2681-3p, hsa-miR-8063, hsa-miR-6765-5p, hsa-miR-4668-5p, hsa-miR-8081, hsa-miR-7158-3p, hsa-miR-215-3p, hsa-miR-548f-3p, hsa-miR-30b-3p,
hsa-miR-373-5p, hsa-miR-3973, hsa-miR-652-3p, hsa-miR-365b-5p, hsa-miR-433-5p, hsa-miR-3919, hsa-miR-6864-3p, hsa-miR-203a-3p, hsa-miR-520a-3p, hsa-miR-24-2-5p, hsa-miR-548av-5p, hsa-miR-148a-3p, hsa-miR-548h-5p, hsa-miR-4425, hsa-miR-1206, hsa-miR-6834-3p, hsa-miR-508-5p, hsa-miR-95-5p, hsa-miR-375-3p, hsa-miR-520d-5p, hsa-miR-4801, hsa-miR-4756-3p, hsa-miR-651-5p, hsa-miR-6876-5p, hsa-miR-8082,
hsa-miR-6516-5p, hsa-miR-3074-5p, hsa-miR-6765-3p, hsa-miR-548ad-5p, hsa-miR-1224-3p, hsa-miR-3120-5p, hsa-miR-548b-5p, hsa-miR-573, hsa-miR-1323, hsa-miR-939-3p, hsa-miR-100-5p, hsa-miR-4293, hsa-miR-891b, hsa-miR-548z, hsa-miR-335-3p, hsa-miR-374b-5p, hsa-miR-891a-3p, hsa-miR-4719, hsa-miR-6512-3p, hsa-miR-3191-5p, hsa-miR-146a-5p, hsa-miR-423-3p, hsa-miR-1343-3p, hsa-miR-596, hsa-miR-181d-5p,
hsa-miR-6778-3p, hsa-miR-196b-3p, hsa-miR-6746-3p, hsa-miR-214-3p, hsa-miR-125a-3p, hsa-miR-3914, hsa-miR-193b-3p, hsa-miR-3123, hsa-miR-3668, hsa-miR-4491, hsa-miR-466, hsa-miR-3677-5p, hsa-miR-33b-3p, hsa-miR-519e-5p, hsa-miR-588, hsa-miR-29b-3p, hsa-miR-7106-5p, hsa-miR-548ak, hsa-miR-3160-5p, hsa-miR-548bb-3p, hsa-miR-4733-3p, hsa-miR-7-1-3p, hsa-miR-548c-5p, hsa-miR-23b-5p, hsa-miR-219b-3p,
hsa-miR-301b-5p, hsa-miR-3689d, hsa-miR-223-3p, hsa-miR-3196, hsa-miR-5683, hsa-let-7c-5p, hsa-miR-92b-3p, hsa-miR-620, hsa-miR-129-5p, hsa-miR-6773-3p, hsa-miR-30c-1-3p, hsa-miR-6752-3p, hsa-miR-548n, hsa-miR-4749-3p, hsa-miR-337-3p, hsa-miR-4793-3p, hsa-miR-29b-2-5p, hsa-miR-5787, hsa-miR-526b-5p, hsa-miR-548d-5p, hsa-miR-513b-5p, hsa-miR-374c-5p, hsa-miR-6822-5p, hsa-miR-3674, hsa-miR-3116,
hsa-miR-6768-5p, hsa-miR-5585-5p, hsa-miR-3138, hsa-miR-548aj-5p, hsa-miR-4524b-5p, hsa-miR-4662a-5p, hsa-miR-4427, hsa-miR-3153, hsa-miR-6733-3p, hsa-miR-302b-3p, hsa-miR-641, hsa-miR-1178-3p, hsa-miR-4773, hsa-miR-5698, hsa-miR-4649-5p, hsa-miR-1909-5p, hsa-miR-1279, hsa-miR-30c-2-3p, hsa-miR-3940-5p, hsa-miR-485-5p, hsa-miR-548av-3p, hsa-miR-4727-3p, hsa-miR-1908-5p, hsa-miR-8071, hsa-miR-4524a-5p,
hsa-miR-4435, hsa-miR-1297, hsa-miR-1255a, hsa-miR-6858-5p, hsa-miR-3611, hsa-miR-590-3p, hsa-miR-6726-5p, hsa-miR-759, hsa-miR-6511a-5p, hsa-miR-372-3p, hsa-miR-5692a, hsa-miR-4306, hsa-miR-505-3p, hsa-miR-4726-3p, hsa-miR-29a-3p, hsa-miR-4661-3p, hsa-miR-4422, hsa-miR-5586-3p, hsa-miR-3618, hsa-miR-515-5p, hsa-miR-4297
